spermine transmembrane transport
Homo sapiens, Gene Ontology annotations

The process in which spermine is transported across a membrane.

Identifier: GO:1903710
Parent terms: is a spermine transport; is a polyamine transmembrane transport
Aspect: biological process
Evidence codes: IEA electronic annotation; IMP mutant phenotype

Genes annotated directly (2):
- ATP13A2 (ATPase cation transporting 13A2): involved in, IMP PMID:31996848
- SLC45A4 (solute carrier family 45 member 4): involved in, IEA
